release of sequestered calcium ion into cytosol by sarcoplasmic reticulum
Mus musculus, Gene Ontology annotations

The process in which the release of sequestered calcium ion by sarcoplasmic reticulum into cytosol occurs via calcium release channels.

Identifier: GO:0014808
Parent terms: is a sarcoplasmic reticulum calcium ion transport; is a release of sequestered calcium ion into cytosol by endoplasmic reticulum
Aspect: biological process
Evidence codes: IBA biological aspect of ancestor; IDA direct assay; IEA electronic annotation; IGI genetic interaction; IMP mutant phenotype; ISO sequence orthology; ISS sequence or structural similarity

Genes annotated directly (9):
- Nol3 (nucleolar protein 3 (apoptosis repressor with CARD domain)): involved in, IEA; ISO
- Tmem38a (transmembrane protein 38A): acts upstream of or within, IGI with Tmem38b PMID:17611541 | involved in, IBA
- Trdn (triadin): acts upstream of or within, IMP (occurs in cardiac muscle cell) PMID:19383796 | involved in, IBA
- Ccl3 (C-C motif chemokine ligand 3): involved in, ISS
- Ryr3 (ryanodine receptor 3): involved in, IBA
- Ryr2 (ryanodine receptor 2, cardiac): acts upstream of or within, IMP (occurs in cardiac muscle cell) PMID:12089338 | involved in, IDA (occurs in cardiac muscle cell) PMID:20226167; IBA; IEA; ISO
- Tmem38b (transmembrane protein 38B): acts upstream of or within, IGI with Tmem38a PMID:17611541 | involved in, IBA
- Ccr5 (C-C motif chemokine receptor 5): involved in, IEA; ISO
- Ryr1 (ryanodine receptor 1, skeletal muscle): involved in, IMP PMID:18003898; ISS; IBA; ISO; 1 more
